Trifluoperazine dihydrochloride
Homo sapiens, DSigDB

Evidence: ChEMBL activity

Targets (1):
- MPHOSPH8 (M-phase phosphoprotein 8): Potency 19952.6 nM
